# ecdysone metabolic process (GO:0008205)

Organism: Drosophila melanogaster
Source: FlyEnrichr library GO Biological Process GeneRIF Predicted zscore
Set type: genes predicted for the term from their co-expression with genes already linked to it

Genes (49):
- stau (staufen)
- AGO1 (Argonaute-1)
- cno (canoe)
- PlexB (Plexin B)
- dlg1 (discs large 1)
- klu (klumpfuss)
- fru (fruitless)
- Wnt5 (Wnt oncogene analog 5)
- psq (pipsqueak)
- fs(1)h (female sterile (1) homeotic)
- jing (jing)
- Met (Methoprene-tolerant)
- spen (split ends)
- Eip75B (Ecdysone-induced protein 75B)
- sd (scalloped)
- mahe (maheshvara)
- wdb (widerborst)
- sdk (sidekick)
- elB (elbow B)
- hth (homothorax)
- kug (kugelei)
- tay (tay bridge)
- Ten-a (Tenascin accessory)
- pan (pangolin)
- seq (sequoia)
- DCP2 (Decapping protein 2)
- Sema1a (Semaphorin 1a)
- pum (pumilio)
- elav (embryonic lethal abnormal vision)
- Snoo (Sno oncogene)
- Rbfox1 (RNA-binding Fox protein 1)
- babo (baboon)
- Trf2 (TATA box binding protein-related factor 2)
- Mrtf (Myocardin-related transcription factor)
- S6kII (Ribosomal protein S6 kinase II)
- brat (brain tumor)
- Fak (Focal adhesion kinase)
- Tollo (tollo)
- bves (bves)
- rg (rugose)
- Syx1A (Syntaxin 1A)
- Asx (Additional sex combs)
- Vav (Vav guanine nucleotide exchange factor)
- tara (taranis)
- EcR (Ecdysone receptor)
- InR (Insulin-like receptor)
- Unr (Upstream of N-ras)
- ct (cut)
- Crtc (CREB-regulated transcription coactivator)
